Organism: Mus musculus
Source: MSigDB 2026.2.Mm, Mammalian Phenotype Ontology

Members (82):
- Ampd2 (adenosine monophosphate deaminase 2)
- Jmjd4 (jumonji domain containing 4)
- Dbn1 (drebrin 1)
- Peds1 (plasmanylethanolamine desaturase 1)
- Tex261 (testis expressed gene 261)
- Cbr2 (carbonyl reductase 2)
- Elk4 (ETS transcription factor ELK4)
- Col4a2 (collagen, type IV, alpha 2)
- Zranb2 (zinc finger, RAN-binding domain containing 2)
- Prkaa2 (protein kinase, AMP-activated, alpha 2 catalytic subunit)
- Nedd1 (neural precursor cell expressed, developmentally down-regulated gene 1)
- Cxcr2 (C-X-C motif chemokine receptor 2)
- Pes1 (pescadillo ribosomal biogenesis factor 1)
- Tmem51 (transmembrane protein 51)
- Vil1 (villin 1)
- Arpc1b (actin related protein 2/3 complex, subunit 1B)
- Pfn1 (profilin 1)
- Slc5a7 (solute carrier family 5 (choline transporter), member 7)
- Amfr (autocrine motility factor receptor)
- Comt (catechol-O-methyltransferase)
- Zmym4 (zinc finger, MYM-type 4)
- Gdap2 (ganglioside-induced differentiation-associated-protein 2)
- Man2b2 (mannosidase 2, alpha B2)
- Susd6 (sushi domain containing 6)
- Slc7a2 (solute carrier family 7 (cationic amino acid transporter, y+ system), member 2)
- Atxn3 (ataxin 3)
- Ceacam3 (CEA cell adhesion molecule 3)
- Vgf (VGF nerve growth factor inducible)
- Izumo1r (IZUMO1 receptor, JUNO)
- Actl10 (actin-like 10)
- Sik3 (SIK family kinase 3)
- Slc7a8 (solute carrier family 7 (cationic amino acid transporter, y+ system), member 8)
- Snx8 (sorting nexin 8)
- Dcbld2 (discoidin, CUB and LCCL domain containing 2)
- Ccdc122 (coiled-coil domain containing 122)
- Ap2a2 (adaptor-related protein complex 2, alpha 2 subunit)
- Itch (itchy, E3 ubiquitin protein ligase)
- Hddc2 (HD domain containing 2)
- Med23 (mediator complex subunit 23)
- Map3k1 (mitogen-activated protein kinase kinase kinase 1)
- Tbc1d22a (TBC1 domain family, member 22a)
- P3h2 (prolyl 3-hydroxylase 2)
- Arhgap30 (Rho GTPase activating protein 30)
- Arhgap17 (Rho GTPase activating protein 17)
- 4933402N03Rik (RIKEN cDNA 4933402N03 gene)
- Nhp2 (NHP2 ribonucleoprotein)
- Pdgfrb (platelet derived growth factor receptor, beta polypeptide)
- Tnip1 (TNFAIP3 interacting protein 1)
- Clpp (caseinolytic mitochondrial matrix peptidase proteolytic subunit)
- Pank3 (pantothenate kinase 3)
- Eps8l2 (EPS8-like 2)
- Gda (guanine deaminase)
- Col4a5 (collagen, type IV, alpha 5)
- Usp15 (ubiquitin specific peptidase 15)
- Commd9 (COMM domain containing 9)
- Gmip (Gem-interacting protein)
- Sag (S-antigen, retina and pineal gland (arrestin))
- Slc16a2 (solute carrier family 16 (monocarboxylic acid transporters), member 2)
- Fbxo7 (F-box protein 7)
- Ccdc127 (coiled-coil domain containing 127)
- Wrap53 (WD repeat containing, antisense to Trp53)
- Vps13c (vacuolar protein sorting 13C)
- Tff1 (trefoil factor 1)
- Usp21 (ubiquitin specific peptidase 21)
- Akap9 (A kinase anchor protein 9)
- Usp54 (ubiquitin specific peptidase 54)
- Ap3s2 (adaptor-related protein complex 3, sigma 2 subunit)
- Fcho2 (FCH domain only 2)
- Hexb (hexosaminidase B)
- Arpc4 (actin related protein 2/3 complex, subunit 4)
- Csnk1g3 (casein kinase 1, gamma 3)
- Irgm1 (immunity-related GTPase family M member 1)
- Galnt18 (polypeptide N-acetylgalactosaminyltransferase 18)
- Wbp2 (WW domain binding protein 2)
- Pex3 (peroxisomal biogenesis factor 3)
- Armc2 (armadillo repeat containing 2)
- Syt4 (synaptotagmin IV)
- Tmco2 (transmembrane and coiled-coil domains 2)
- Dynll1 (dynein light chain LC8-type 1)
- Aff3 (AF4/FMR2 family, member 3)
- Tmem178b (transmembrane protein 178B)
- Micu2 (mitochondrial calcium uptake 2)

Gene list: MP_DECREASED_CIRCULATING_FRUCTOSAMINE_LEVEL
decrease in the concentration in the blood of total non enzymatic glycated proteins in the blood
Exact source: MP:0010088
